cataract 47
Caenorhabditis elegans, Alliance of Genome Resources disease annotations

A cataract that has material basis in heterozygous mutation in the SLC16A12 gene on chromosome 10q23, characterized by progressive juvenile cataract with microcornea.

Identifier: DOID:0070353
Synonyms: CJMG; CTRCT47; JUVENILE CATARACT-MICROCORNEA-RENAL GLUCOSURIA SYNDROME; juvenile cataract with microcornea; juvenile cataract with microcornea and glucosuria; SLC16A12-RELATED CONDITION
Parent terms: is a autosomal dominant disease; is a cataract; is a renal glycosuria
Evidence codes: IEA electronic annotation

Associated genes (4):
- mct-3 (Major facilitator superfamily (MFS) profile domain-containing protein): implicated via orthology, IEA based on SLC16A12 (Hsa)
- mct-4 (MFS domain-containing protein;Major facilitator superfamily (MFS) profile domain-containing protein): implicated via orthology, IEA based on SLC16A12 (Hsa)
- mct-5 (Major facilitator superfamily (MFS) profile domain-containing protein): implicated via orthology, IEA based on SLC16A12 (Hsa)
- mct-6 (Major facilitator superfamily (MFS) profile domain-containing protein): implicated via orthology, IEA based on SLC16A12 (Hsa)
